# Visceral Pain

Organism: Mus musculus
Source: Rat Genome Database disease ontology annotations
Evidence codes: IDA direct assay; IMP mutant phenotype; ISO sequence orthology

Pain originating from internal organs (VISCERA) associated with autonomic phenomena (PALLOR; SWEATING; NAUSEA; and VOMITING). It often becomes a REFERRED PAIN.

Genes annotated directly (6):
- Adra2a (adrenergic receptor, alpha 2a): ISO PMID:20047711
- Bdnf (brain derived neurotrophic factor): IMP PMID:19932037; IMP PMID:21997550
- Ephb2 (Eph receptor B2): ameliorates, IDA PMID:33880135
- Gch1 (GTP cyclohydrolase 1): treatment, ISO PMID:25783971
- Penk (preproenkephalin): treatment, ISO PMID:23316929
- Trpc4 (transient receptor potential cation channel, subfamily C, member 4): ISO PMID:24388923

Identifier: DOID:9008820
Synonyms: Visceral Pains
Parent terms: is a Nociceptive Pain
